# miR-378-3p (seed CUGGACU)

Organism: Homo sapiens
Source: TargetScanHuman 8.0
Method: default predictions from seed matches in 3' UTRs; a lower score predicts stronger repression

Members: hsa-miR-378a-3p ACUGGACUUGGAGUCAGAAGGC; hsa-miR-378b ACUGGACUUGGAGGCAGAA; hsa-miR-378c ACUGGACUUGGAGUCAGAAGAGUGG; hsa-miR-378d ACUGGACUUGGAGUCAGAAA; hsa-miR-378e ACUGGACUUGGAGUCAGGA; hsa-miR-378f ACUGGACUUGGAGCCAGAAG; hsa-miR-378h ACUGGACUUGGUGUCAGAUGG; hsa-miR-378i ACUGGACUAGGAGUCAGAAGG; hsa-miR-422a ACUGGACUUAGGGUCAGAAGGC

Cumulative weighted context++ score -0.4 or lower (24):
- ACOD1 (aconitate decarboxylase 1)
- ARL10 (ARF like GTPase 10)
- BMP2 (bone morphogenetic protein 2)
- CD226 (CD226 molecule)
- EIF4G3 (eukaryotic translation initiation factor 4 gamma 3)
- GOLT1A (golgi transport 1A)
- HNRNPA1 (heterogeneous nuclear ribonucleoprotein A1)
- IL6ST (interleukin 6 cytokine family signal transducer)
- IMPG1 (interphotoreceptor matrix proteoglycan 1)
- MED19 (mediator complex subunit 19)
- METTL4 (methyltransferase 4, N6-adenosine)
- MROH8 (maestro heat like repeat family member 8)
- NHSL3 (NHS like 3)
- PAG1 (phosphoprotein membrane anchor with glycosphingolipid microdomains 1)
- PDIA4 (protein disulfide isomerase family A member 4)
- RSPH4A (radial spoke head component 4A)
- SBDS (SBDS ribosome maturation factor)
- SDAD1 (SDA1 domain containing 1)
- TMED7-TICAM2 (TMED7-TICAM2 readthrough)
- TOGARAM1 (TOG array regulator of axonemal microtubules 1)
- TSPAN17 (tetraspanin 17)
- VANGL1 (VANGL planar cell polarity protein 1)
- VIRMA (vir like m6A methyltransferase associated)
- ZFPM2 (zinc finger protein, FOG family member 2)

Score from -0.4 to -0.2 (57):
SKP2, TMEM245, RAB10, KCND1, RIMS4, PEF1, FOXG1, SCAMP2, ALS2, DKFZP779J2370, HSPA12A, PTCD1, H3-3B, PHF7, KIF2A, NPAS4, CBX3, UCK2, CDC20B, NEUROD1, MAPK1, SAMD1, GRB2, SERINC1, CAMKK2,
LINC02873, ACYP1, WDR97, CREBRF, PTPRT, DYRK1A, CRLF3, ZFP36L2, RIT1, KDSR, SLC49A3, ATG12, BCL2L2, PIWIL2, ZDHHC9, ATP5MF-PTCD1, LENG9, SGCZ, PER2, UCK1, DCX, CHIT1, DACT1, GRSF1, TENT4B,
IPO9, TRAF3, VAT1L, ZNF514, RBMS1, HDDC2, TOB2

Score weaker than -0.2, or not scored (142):
PDPK1 FKBP5 OTUB2 BMP8B ACP6 DCBLD2 DSCAM QSER1 IL1RAPL1 MED12L CDC42BPA GFPT1 SOBP FRMPD4 GLIPR2 GNAT1 MEF2D FCRLB ZNF507 HAPSTR1 SIX5 DYNC1LI2 SHANK3 PAX8 GSTM5
CAMK1D IGF1 ZKSCAN1 IGF1R CSNK1G1 TAF1 AP4B1 COQ10B RASGRF1 LAS1L FAHD2A SOX6 C1orf210 ATG2A MRTFB SCN5A NSFL1C C15orf61 ALPK3 RBMS3 NUFIP2 NOVA2 MOCS1 PDE1B FANCA
TLK2 PEX2 KSR1 UBE2W CBX5 IQSEC2 BMP8A PRIM2 FBXL20 MNAT1 RCC2 NUP155 MARCHF6 SOX7 PITPNA UMPS DENND2B ZBTB20 ANKRD52 SAMD8 TOLLIP SLC30A8 CTDP1 FZD5 DCAF12
NFX1 JADE2 SLC2A3 CDCA7L C1orf21 FOSL2 NFKBIA MAP2K6 ZNF652 CD3G KPNA6 ABI2 LDLRAD2 ZNF335 CADM4 CUEDC1 SYT12 DDI2 TCF23 GRIK3 C6orf89 CALN1 GSTM4 SAR1A REST
SFT2D3 RAB11A PAPOLG VAT1 PTRH2 XPO5 MAPK1IP1L RNF144B RAB15 KIF26B AGO1 AP1AR PTCHD1 LNPEP NXPE3 PSD3 ADD2 DUSP8 SUFU NFRKB CSNK1G2 SLC38A1 TRABD2B UBQLN4 RTN2
WWC2 CBL YY1 SACK1F SLC2A14 TMCO1 WBP2 WDR37 SRSF10 SARM1 CSRNP3 PDIK1L TBX6 TLR8 AAK1 PLAGL2 TFCP2L1
